Organism: Homo sapiens
Source: miEAA, miRTarBase mature

microRNAs (1):
- hsa-miR-142-3p

microRNA set: THBS4
